Organism: Homo sapiens
Source: ENCODE eCLIP, as collected in the RBP Gene Set Collection v1.0
Content: genes whose RNA carries reproducible eCLIP peaks of the protein in the named cell line

Bound RNAs (881):
COL9A2, PON2, C1GALT1C1, LRPAP1, FN1, ATP6V0A1, LOXL4, PCYOX1, SLC7A6, PTK7, MGST2, APOE, QPCTL, MAGED1, HYAL2, HEXA, HNRNPM, GAA, ASPH, SLC2A8, LMF1, UGT2B7, SDF2L1, SRPRB, MDK,
C5, ARL6IP5, TSPAN7, REEP6, CTNNB1, STOM, FKBP10, IFNGR1, MBOAT7, PLTP, A2M, CALU, MPZ, ATP6AP1, THEM6, CD164, RPN1, NDUFA9, SERPINA4, CLCN5, RBP4, CD14, HM13, MGAT1, CCDC134,
NPC1, PRCP, SAR1B, KDELR2, ALG1, COCH, DNAJC3, TM2D3, TOR1AIP1, TAP2, REEP5, SLC30A1, BSG, B3GNT3, TSPAN9, GPC1, HEXB, SLC7A1, HP, H3C2, MAN2A1, CTSH, CES2, AZGP1, SLC19A1,
MAN1A1, TMT1A, CPQ, NUDT9, PIGO, GBA1, TMEM59L, LSR, SGSH, MRPS6, ERAP1, SLC39A1, PEBP1, SLC5A3, TM2D2, SDF2, GGCX, SYNGR2, ANG, LRP11, CRLF1, AREG, TMEM115, TM4SF5, LAMC1,
CFB, VMP1, NACC2, HSD17B12, LAMA5, ABCC6, DYNLL2, RDH11, CCT7, DDRGK1, EMP3, ARSLP1, HYOU1, PSENEN, PIGU, ITM2B, MPDU1, MSMO1, SDF4, SELENOI, GJB1, ATP6V0C, TMED3, MOGS, GTPBP6,
HACD2, C4A, LYZ, TMEM51, POFUT1, LRP10, CTSC, TMEM35B, FKBP2, DIPK2A, TMEM179B, CYP4F12, SEZ6L2, SLC2A2, TMBIM6, TMEM165, SLC38A3, PPIB, BCAM, CLDN12, OAF, LIPA, CLDN6, ADGRG1, TECR,
C4BPA, DAG1, C3, SLC7A2, ACSL3, TMCO1, STC2, NUCB1, UBB, NAGLU, CD151, PGC, YIPF3, IGF2R, UGGT1, ARL6IP1, NQO1, NID1, RELN, SHISA5, CREB3L2, TM9SF2, HACL2, EMC1, FRAS1,
CANX, CYB5R3, FGFR4, TMEM161A, LMAN1, MATN3, HLA-H, SC5D, LIPC, CADM1, CTSB, ANGPTL4, ITIH3, CPD, SPON2, SCARB1, ATAD1, SERPINF1, APOM, HSP90AB1, HSD17B11, TIMP2, RCN1, NT5E, ADPGK,
GLMP, CLPTM1, TMED7, SARAF, APMAP, PPT1, SCARB2, SREBF1, CYB561D2, NFE2L1, ATG9A, LMF2, IFI6, PDIA4, SNORD3B-1, TSPAN14, CYP27A1, COL4A5, PDIA5, DHCR24, LAMP1, CADM4, PIGK, P4HA2, EBP,
IGFBP4, ALDOA, IGSF1, P4HB, SRPRA, WFS1, PSAP, APOA1, SELENOS, ITGA2, HLA-G, SLC16A1, BCAP31, GPC3, YIF1B, GPAA1, SGPL1, MCFD2, SLC1A5, DKK1, CHST13, FUCA2, CYBA, GUSB, G6PC3,
SERPINA11, SLC2A3, SPARC, RRBP1, M6PR, IGF1R, B4GAT1, NAGPA, SUSD6, SQLE, PLXNB2, C2, IFITM3, HLA-B, SULF2, SPP1, THBS1, AHSG, SLC38A1, ADAM10, CRELD1, SEC23B, SSR3, DCBLD2, GGT1,
CLU, TSPAN3, PVR, SLC1A4, LGMNP1, SERPINA10, SERPINA7, SELENOK, FGG, SERINC1, TSPAN4, OS9, SNORC, PCMT1, FGL1, PIGT, SLCO2B1, SDC1, KCNJ10, CHPF, RNASET2, P3H1, FITM2, TGFBI, CSNK2A2,
SUN2, FUCA1, ENTPD2, H2AC6, TIMP1, TMEM87A, CERS2, HDAC4, EMC4, HLA-L, CCL20, TMBIM1, GPR162, FADS1, SERPINE2, EXT2, TMED4, CX3CL1, SPN, ADGRE5, PRRC2C, CNIH4, CXADR, CYP51A1, JAGN1,
IGFBP2, SUMF2, PLPP6, RSKR, EPHA2, PCSK9, TMED9, GALNT4, STEAP3, HPX, PLOD2, TFPI, ATP13A1, SLC5A6, DDOST, VCF1, EMC3, EPCAM, VGF, C4BPB, SLC6A6, CTSD, HACD3, SDC4, ARSB,
TFR2, TMX3, EMC7, TF, SEL1L, RARRES2, CD46, CPVL, CNIH1, CRTAP, ICAM1, NCEH1, POR, EPDR1, SFT2D1, SPOCK2, TSPAN6, C8B, FKBP14, MANBA, PDIA6, ACSL5, HMGCR, GLT8D1, DPAGT1,
TGFBR3, SAA2-SAA4, MARCHF6, SIL1, ESYT1, F10, GRN, RTN4, GANAB, CPE, PRDX4, SSR2, H3C3, ABCB6, ANPEP, EFNA1, QSOX2, B3GAT3, PRDX1, SLC13A5, ELOVL1, HSD17B2, ZFYVE27, SERPIND1, TFRC,
CPB2, CCN1, ORM1, ATF6B, SPTLC1, FREM1, SLC3A2, FAT1, BST2, TNFRSF10A, CKAP4, AKNAD1, SEC62, ABCC1, SLC7A5, HSP90AA1, NPTXR, COL9A3, TRAM1, LDLR, SLC6A14, SURF4, TMEM109, SLC29A1, CTSL,
SCAMP4, CLCC1, MAN1B1, CIDEB, DPP4, APOL1, LMAN2L, ABHD2, CEMIP2, MMP15, APLP2, LRG1, DLK1, CP, ATP2B4, SERPINA3, HSPG2, MYADM, KIAA0319L, TTR, MTTP, CLN3, CLDN4, RPS10, ABHD15-AS1,
LCLAT1, SGCE, F2, SLC11A2, TMEM208, ITIH2, MPZL1, SEC61A1, PZP, PCSK1N, OSMR, SUN1, TMED7-TICAM2, FCGRT, PGRMC1, AGTRAP, NECTIN2, SLC2A4, SDC2, GLB1, PLPP3, ATP1B3, SEMA3B, TMEM205, C1S,
GLA, PKM, LAPTM4A, NDUFC2, MYDGF, SERPINH1, ALG3, SFT2D3, TM9SF1, CD63, SLC38A10, VASN, TXNDC5, GPRC5C, ITGA6, MAGT1, P3H3, HSP90B1, H2AC8, CYP2W1, CHPF2, ECE1, NDUFC2-KCTD14, HERPUD1, SPCS2,
TMEM43, POC1B, DAGLB, ATP6V0E1, GPI, CLDN1, ANAPC2, GNS, SLC39A7, SEMA7A, SORL1, QSOX1, TMEM101, CD59, SERPINE1, GALNT2, AGRN, CENPA, ANGPTL8, DAD1, NCSTN, LAMB2, ATP2A2, C5orf15, MYORG,
UXS1, POC1B-GALNT4, CDC50A, APOH, SYPL1, SPTAN1, PLBD2, JAG1, MUL1, ATP6AP2, PLOD1, UGT2B10, TMED1, TMEM127, MCTS2, MAGED2, ITGA1, MFAP3, FGA, DOLPP1, GHDC, ALB, ZDHHC9, SIGMAR1, HYAL1,
CHID1, LMAN2, BLOC1S5-TXNDC5, CCDC47, ERLIN2, ACP2, SERINC3, TXNDC15, TP53I13, CLTC, SLC39A4, PSMB2, DNAJB11, TXNDC12, IGSF8, MAN2B1, RNF128, SLC52A2, VWA1, TAPBP, IKBIP, TMEM9, NEU1, ABCB1, TMX2,
CD9, CDH2, UGT2A3, NPC2, LAPTM4B, ATRAID, MFGE8, CDH16, TALDO1, SLC2A10, PRAP1, SYVN1, ERLEC1, RHBDF2, SERPINF2, EMP2, ALDH18A1, SLC20A1, F11R, NOP10, MESD, TNFSF9, SORT1, SLC6A11, APP,
FGB, P4HA1, ALG11, REEP4, TNFRSF19, LEPR, SEMA4C, STT3A, TSKU, CES1, ASGR2, TMEM87B, TGOLN2, RABAC1, PCSK6, RPL19, LY6E, RNF149, FAF2, MET, FBLN1, SLC30A7, LHFPL2, APOC1, MINPP1,
SLC2A1, SEC11C, PTRH2, HLA-C, LOX, TMT1B, H3C10, SCAMP3, VKORC1, LGMN, TMEM33, HSPD1, SLC38A5, PRNP, KLB, SLC39A11, DSG2, AMBP, SLC35F6, LAMP2, AGT, PAQR8, LEPROT, SCPEP1, LAMB1,
TUSC2, SSR1, RTN3, UBAC2, VTN, CEPT1, EFHC1, HSPA5, C8A, CRIM1, PRKCSH, GGH, CALR, CREG1, ZNF511-PRAP1, AIG1, PGRMC2, ASAH1, CPN2, B2M, SLC41A3, ERGIC1, MR1, CNNM3, HLA-J,
TGFB1, IL6ST, ABHD3, SEMA3G, CD7, ATRN, NPTN, TMEM245, HLA-E, CFI, ATP1B1, ELOVL5, SERPINA1, NUP210, ZMPSTE24, SIAE, PCDHB2, ALG8, ENTPD5, AQP3, DHRS7B, CNTNAP1, SCAMP2, CLSTN3, TMEM59,
SERPING1, ATP1A1, LMNA, F5, SERPINA5, ALCAM, TM4SF1, DHCR7, SLC23A2, PPIC, RPS10-NUDT3, EPHX1, CEACAM1, PGK1, ORM2, CTSA, LGALS1, APOB, P3H4, CHST14, RAB3D, CD74, MXRA8, RNASE4, ASGR1,
CD99, STT3B, CCN2, SNRPD3, SLC35B2, PSEN1, NRP1, KDELR1, C6orf89, B4GALT1, TMED10, MCAM, LRP1, PDIA3, NDUFB11, PLLP, COLGALT2, SEC11A, F11, EMILIN1, H2BC5, SCD, LBR, COL26A1, TUFM,
MANF, TBL2, POFUT2, SLC66A1, PCOLCE, GSN, QPRT, SLC39A14, SPTBN1, ASPHD1, LGR5, ERMP1, ATP6V0B, C4B, ARSL, PTPRF, ERP44, TM9SF4, SLC35A2, SLC37A4, SERPINA6, ST6GAL1, AMN, BTD, TOR1B,
L1CAM, DERL1, GM2A, CCDC127, HPR, APOA2, DSP, CST3, COL6A1, CLIC1, SLCO4A1, UBIAD1, ARSA, ARSI, TNFRSF10D, CLSTN1, ERGIC3, LEMD2, CD320, IFI30, HLA-F, TIMP3, PAQR7, ITGB1, TNFRSF12A,
KDELR3, TPP1, FLNA, GLG1, TMEM214, LMBRD1, SLC38A2, TMEM45B, PRXL2A, SERINC5, NOMO1, ITM2C, ITGAV, ERP29, CPN1, APOC3, SSR4, GAPDH, SLC26A6, NOMO2, SPCS1, PERP, SERPINC1, TEX264, LGALS3BP,
COXFA4, XYLT2, ALG2, SLC31A1, APOA5, FADS2, SELENOF, COL18A1, HSPA13, PTTG1IP, SPCS3, SMOC1, AFP, PBXIP1, SLC27A2, COLGALT1, VCAN, TNFRSF10B, H2AC7, PLOD3, PROC, SUMF1, MGST1, LRRC8E, ERLIN1,
GPC6, PLD3, DNASE2, RPN2, GDF15, UBC, CSF1, HLA-A, CDH1, F7, CEMIP, TUBA1C, A1BG, IL17RB, SLC39A3, DYNC1H1, CD276, BMP4, POGLUT1, EDEM2, KRT8, RETSAT, EBPL, SLC16A3, TMEM187,
NCLN, PIGS, SAA4, DHRS7, HAMP, ELOVL2

RNA-binding protein and cell line: SND1 HepG2
